# HP_PHALANGEAL_CONE_SHAPED_EPIPHYSES

Organism: Homo sapiens
Source: MSigDB 2026.2.Hs, Human Phenotype Ontology

Phalangeal cone-shaped epiphyses. Cone-shaped epiphyses of the phalanges of the hands or feet. Cone-shaped epiphyses (also known as coned epiphyses) are epiphyses that invaginate into cupped metaphyses. That is, the epiphysis has a cone-shaped distal extension resulting from increased growth of the central portion of the epiphysis relative to its periphery. [PMID:22503633]

Members (34):
ADAMTSL2, ATR, BGN, COG4, COL2A1, DYM, EIF2AK3, EVC, EVC2, EXT1, FBN1, FGFR3, FLNA, GDF5, GPX4, IFT140, IFT172, IFT52, IHH, KIF15, LTBP3, MIA3, MIR140, MRPS28, NEK1,
NPR2, PRKAR1A, RAD21, RMRP, RUNX2, SRCAP, TRIP11, TRPS1, TRPV4

Exact source: HP:0034281
